Organism: Homo sapiens
Source: Probes & Drugs

Targets (4):
- CAVIN4 (caveolae associated protein 4): covalent
- MURB: covalent
- MURD: covalent
- MURE: covalent

Compound: PD138918
